Organism: Homo sapiens
Source: Enrichr library Rare Diseases AutoRIF Gene Lists
Set type: genes associated with a disease
Resource: https://amp.pharm.mssm.edu/geneshot/

Genes (108):
- ACE (angiotensin I converting enzyme)
- ACR (acrosin)
- ADA (adenosine deaminase)
- ADM (adrenomedullin)
- AFP (alpha fetoprotein)
- AGA (aspartylglucosaminidase)
- AHR (aryl hydrocarbon receptor)
- AMH (anti-Mullerian hormone)
- ANG (angiogenin)
- APP (amyloid beta precursor protein)
- ARC (activity regulated cytoskeleton associated protein)
- BAD (BCL2 associated agonist of cell death)
- BCR (BCR activator of RhoGEF and GTPase)
- BID (BH3 interacting domain death agonist)
- BRAF (B-Raf proto-oncogene, serine/threonine kinase)
- BRCA1 (BRCA1 DNA repair associated)
- BRCA2 (BRCA2 DNA repair associated)
- C3 (complement C3)
- C5 (complement C5)
- CAD (carbamoyl-phosphate synthetase 2, aspartate transcarbamylase, and dihydroorotase)
- CAPS (calcyphosine)
- CAPS2 (calcyphosine 2)
- CARS1 (cysteinyl-tRNA synthetase 1)
- CASP1 (caspase 1)
- CASP3 (caspase 3)
- CAST (calpastatin)
- CCL2 (C-C motif chemokine ligand 2)
- CCR5 (C-C motif chemokine receptor 5)
- CCS (copper chaperone for superoxide dismutase)
- CD14 (CD14 molecule)
- CD34 (CD34 molecule)
- CD38 (CD38 molecule)
- CD4 (CD4 molecule)
- CDKN2A (cyclin dependent kinase inhibitor 2A)
- CRH (corticotropin releasing hormone)
- CRP (C-reactive protein)
- CYP19A1 (cytochrome P450 family 19 subfamily A member 1)
- CYP2C19 (cytochrome P450 family 2 subfamily C member 19)
- DBP (D-box binding PAR bZIP transcription factor)
- DDC (dopa decarboxylase)
- DICER1 (dicer 1, ribonuclease III)
- DLG4 (discs large MAGUK scaffold protein 4)
- EGF (epidermal growth factor)
- EGFR (epidermal growth factor receptor)
- EMD (emerin)
- FAS (Fas cell surface death receptor)
- FGF21 (fibroblast growth factor 21)
- FMR1 (fragile X messenger ribonucleoprotein 1)
- GALE (UDP-galactose-4-epimerase)
- GK (glycerol kinase)
- HBA1 (hemoglobin subunit alpha 1)
- HIRA (histone cell cycle regulator)
- HP (haptoglobin)
- IL10 (interleukin 10)
- INS (insulin)
- KIT (KIT proto-oncogene, receptor tyrosine kinase)
- KY (kyphoscoliosis peptidase)
- LHCGR (luteinizing hormone/choriogonadotropin receptor)
- MAG (myelin associated glycoprotein)
- MAL (mal, T cell differentiation protein (MAL blood group))
- MARCO (macrophage receptor with collagenous structure)
- MEN1 (menin 1)
- MIP (major intrinsic protein of lens fiber)
- MLH1 (mutL homolog 1)
- MOK (MOK protein kinase)
- MSC (musculin)
- MSH2 (mutS homolog 2)
- MSH6 (mutS homolog 6)
- MTR (5-methyltetrahydrofolate-homocysteine methyltransferase)
- NAPB (NSF attachment protein beta)
- NAV1 (neuron navigator 1)
- NF1 (neurofibromin 1)
- NLRP3 (NLR family pyrin domain containing 3)
- NODAL (nodal growth differentiation factor)
- NSF (N-ethylmaleimide sensitive factor, vesicle fusing ATPase)
- PALM (paralemmin)
- PDC (phosducin)
- PDF (peptide deformylase, mitochondrial)
- PIP (prolactin induced protein)
- PMS2 (PMS1 homolog 2, mismatch repair system component)
- POLE (DNA polymerase epsilon, catalytic subunit)
- POMC (proopiomelanocortin)
- PREP (prolyl endopeptidase)
- PRKN (parkin RBR E3 ubiquitin protein ligase)
- PSD (pleckstrin and Sec7 domain containing)
- PTEN (phosphatase and tensin homolog)
- PTS (6-pyruvoyltetrahydropterin synthase)
- PYCARD (PYD and CARD domain containing)
- RHO (rhodopsin)
- SARS1 (seryl-tRNA synthetase 1)
- SCD (stearoyl-CoA desaturase)
- SCN5A (sodium voltage-gated channel alpha subunit 5)
- SELL (selectin L)
- SHBG (sex hormone binding globulin)
- SKI (SKI proto-oncogene)
- SLC29A3 (solute carrier family 29 member 3)
- SOX9 (SRY-box transcription factor 9)
- SRI (sorcin)
- STAR (steroidogenic acute regulatory protein)
- TAT (tyrosine aminotransferase)
- TG (thyroglobulin)
- TLE5 (TLE family member 5, transcriptional modulator)
- TNF (tumor necrosis factor)
- TRIO (trio Rho guanine nucleotide exchange factor)
- TTPA (alpha tocopherol transfer protein)
- VHL (von Hippel-Lindau tumor suppressor)
- VIP (vasoactive intestinal peptide)
- VWF (von Willebrand factor)

Gene list: Grant syndrome
